Organism: Homo sapiens
Source: miEAA, miRPathDB GO Biological process mature

microRNAs (3):
hsa-miR-10a-5p, hsa-miR-99a-5p, hsa-miR-100-5p

microRNA set: embryonic neurocranium morphogenesis
